# symbiont entry into host cell

Organism: Xenopus tropicalis
Source: Gene Ontology annotations
Aspect: biological process
Evidence codes: IEA electronic annotation

The process by which a symbiont breaches the plasma membrane or cell envelope and enters the host cell. The process ends when the symbiont or its genome is released into the host cell.

Genes annotated directly (2):
- nectin3 (poliovirus receptor-related 3): acts upstream of or within, IEA
- nectin4 (nectin cell adhesion molecule 4): acts upstream of or within, IEA

Further genes annotated to more specific terms (3):
tpcn2, siglec1, tpcn1

Identifier: GO:0046718
Parent terms: is a symbiont entry into host; part of viral life cycle
Child terms with annotated genes: receptor-mediated endocytosis of virus by host cell (1); endocytosis involved in viral entry into host cell (3)
